microRNA set: positive regulation of cell cycle
Species: Homo sapiens
Database: miEAA, miRPathDB GO Biological process mature

microRNAs (91):
hsa-let-7a-3p, hsa-let-7a-5p, hsa-let-7b-5p, hsa-let-7c-3p, hsa-miR-100-5p, hsa-miR-106a-5p, hsa-miR-1233-5p, hsa-miR-125a-5p, hsa-miR-125b-5p, hsa-miR-126-3p, hsa-miR-1297, hsa-miR-133b, hsa-miR-135a-5p, hsa-miR-138-5p, hsa-miR-141-3p, hsa-miR-145-5p, hsa-miR-146a-5p, hsa-miR-148a-3p, hsa-miR-148b-5p, hsa-miR-149-5p, hsa-miR-152-3p, hsa-miR-154-5p, hsa-miR-155-5p, hsa-miR-15a-5p, hsa-miR-15b-5p,
hsa-miR-16-1-3p, hsa-miR-16-5p, hsa-miR-17-5p, hsa-miR-181a-5p, hsa-miR-181b-5p, hsa-miR-185-5p, hsa-miR-191-5p, hsa-miR-192-5p, hsa-miR-193b-3p, hsa-miR-195-5p, hsa-miR-196a-5p, hsa-miR-196b-5p, hsa-miR-198, hsa-miR-199a-5p, hsa-miR-19a-3p, hsa-miR-200a-3p, hsa-miR-200b-3p, hsa-miR-200c-3p, hsa-miR-202-3p, hsa-miR-203a-5p, hsa-miR-20a-5p, hsa-miR-215-5p, hsa-miR-223-3p, hsa-miR-25-3p, hsa-miR-26a-5p,
hsa-miR-26b-5p, hsa-miR-27a-3p, hsa-miR-27b-3p, hsa-miR-29a-3p, hsa-miR-29b-3p, hsa-miR-30a-3p, hsa-miR-30c-5p, hsa-miR-3173-3p, hsa-miR-3191-5p, hsa-miR-3193, hsa-miR-34a-5p, hsa-miR-34c-5p, hsa-miR-363-3p, hsa-miR-422a, hsa-miR-424-5p, hsa-miR-4256, hsa-miR-4278, hsa-miR-429, hsa-miR-4428, hsa-miR-4433b-3p, hsa-miR-4447, hsa-miR-4465, hsa-miR-4472, hsa-miR-449a, hsa-miR-451a,
hsa-miR-4723-5p, hsa-miR-497-5p, hsa-miR-503-5p, hsa-miR-519a-3p, hsa-miR-519c-3p, hsa-miR-574-3p, hsa-miR-615-3p, hsa-miR-6789-5p, hsa-miR-6814-3p, hsa-miR-6838-5p, hsa-miR-6870-5p, hsa-miR-6872-5p, hsa-miR-9-3p, hsa-miR-9-5p, hsa-miR-92a-3p, hsa-miR-96-5p
